# MP:0008563 decreased interferon-alpha secretion

Organism: Mus musculus
Source: Enrichr library MGI Mammalian Phenotype 2017
Set type: genes associated with a phenotype

Genes (18):
Dhx58, Irak4, Azi2, Peli1, Mapk14, Irak2, Pacsin1, Irak1, Ifnar2, Irf7, Irf9, Flt3, Ifnar1, Irf5, Map3k8, Irf1, Tlr9, Cxcl5
